# WP1991 SRF and miRs in Smooth Muscle Differentiation and Proliferation

Organism: Homo sapiens
Source: miEAA, miRWalk Pathways mature

microRNAs (53):
- hsa-miR-206
- hsa-miR-320a-3p
- hsa-miR-130a-3p
- hsa-miR-182-5p
- hsa-miR-99a-5p
- hsa-let-7c-5p
- hsa-miR-223-3p
- hsa-miR-15a-5p
- hsa-miR-877-3p
- hsa-miR-301a-3p
- hsa-miR-877-5p
- hsa-miR-26b-5p
- hsa-miR-30b-5p
- hsa-miR-106b-5p
- hsa-miR-196a-5p
- hsa-miR-132-3p
- hsa-miR-21-5p
- hsa-miR-20a-5p
- hsa-miR-107
- hsa-let-7a-5p
- hsa-miR-335-5p
- hsa-miR-484
- hsa-miR-19b-3p
- hsa-miR-137-3p
- hsa-miR-1-3p
- hsa-miR-145-5p
- hsa-miR-342-3p
- hsa-miR-128-3p
- hsa-miR-7-5p
- hsa-miR-25-3p
- hsa-miR-324-5p
- hsa-miR-18a-3p
- hsa-miR-423-5p
- hsa-miR-30a-3p
- hsa-miR-124-3p
- hsa-miR-302d-3p
- hsa-miR-103a-3p
- hsa-miR-122-5p
- hsa-miR-10b-5p
- hsa-miR-378a-3p
- hsa-miR-331-3p
- hsa-miR-92a-3p
- hsa-miR-155-5p
- hsa-let-7b-5p
- hsa-miR-615-3p
- hsa-miR-17-5p
- hsa-miR-135b-5p
- hsa-miR-16-5p
- hsa-miR-302b-3p
- hsa-miR-26a-5p
- hsa-let-7f-5p
- hsa-miR-186-5p
- hsa-miR-324-3p
